Organism: Saccharomyces cerevisiae
Source: YeastEnrichr library GO Biological Process 2018
Set type: genes annotated to a Gene Ontology biological process

Genes (15):
AMA1 CDC28 CST9 DMC1 HED1 HOP1 REC8 RED1 SMC2 SMC3 SMC4 SPO16 YCG1 YCS4 ZIP2

Set: synaptonemal complex assembly (GO:0007130)
